Disease: autosomal dominant intellectual developmental disorder 55
Species: Homo sapiens
Database: Alliance of Genome Resources disease annotations
Description: An autosomal dominant intellectual developmental disorder that is characterized by onset of myoclonic seizures in the first years of life, global developmental delay, intellectual disability, speech delay and ataxic gait that has material basis in heterozygous mutation in the NUS1 gene on chromosome 6q22.
Identifier: DOID:0080227
Synonyms: autosomal dominant intellectual developmental disorder 55 with seizures; autosomal dominant mental retardation 55; autosomal dominant mental retardation 55 with seizures; INTELLECTUAL DISABILITY, AUTOSOMAL DOMINANT 55, WITH SEIZURES; MRD55
Parent terms: is a autosomal dominant intellectual developmental disorder
Evidence codes: IAGP association of genotype and phenotype; IEA electronic annotation

Associated genes (1):
- NUS1 (NUS1 dehydrodolichyl diphosphate synthase subunit): implicated via orthology, IEA based on Tango14 (Dme) | implicated, IAGP
